P-type ion transporter activity
Macaca mulatta, Gene Ontology annotations

Enables the transfer of a solute or solutes from one side of a membrane to the other according to the reaction: ATP + H2O = ADP + phosphate, to directly drive the transport of ions across a membrane. The reaction is characterized by the transient formation of a high-energy aspartyl-phosphoryl-enzyme intermediate.

Identifier: GO:0015662
Synonyms: ATPase activity, coupled to transmembrane movement of ions, phosphorylative mechanism; P-type ATPase activity
Parent terms: is a P-type transmembrane transporter activity
Child terms with annotated genes: P-type calcium transporter activity (9); P-type proton-exporting transporter activity (2); P-type sodium transporter activity (7); P-type potassium transmembrane transporter activity (7); P-type magnesium transporter activity (1); P-type monovalent copper transporter activity (2); P-type manganese transporter activity (2)
Aspect: molecular function
Evidence codes: IEA electronic annotation

Genes annotated directly: enables, IEA (4):
ATP13A2, ATP13A3, ATP13A4, ATP13A5

Further genes annotated to more specific terms (19):
ATP7A, ATP1A4, ATP2A3, ATP2B4, ATP2B1, ATP4A, ATP12A, ATP2A1, ATP2C2, ATP1A2, TMEM94, ATP7B, ATP2C1, ATP2B2, ATP1A3, ATP1A1, ATP2B3, ATP1B1, ATP2A2
